# RC3H2

Organism: Homo sapiens
Source: Harmonizome dataset Pathway Commons Protein-Protein Interactions
Set type: interacting protein
Association: protein-protein associations from low-throughput or high-throughput protein-protein interaction data
Measurement: association by data aggregation

ring finger and CCCH-type domains 2.  (NCBI Entrez Gene Database, 54542)

Genes (51):
- AFG3L2 (AFG3 like matrix AAA peptidase subunit 2)
- DDX3X (DEAD-box helicase 3 X-linked)
- CNOT9 (CCR4-NOT transcription complex subunit 9)
- UBC (ubiquitin C)
- PABPC4 (poly(A) binding protein cytoplasmic 4)
- HSD17B4 (hydroxysteroid 17-beta dehydrogenase 4)
- IGF2BP2 (insulin like growth factor 2 mRNA binding protein 2)
- YBX1 (Y-box binding protein 1)
- RACK1 (receptor for activated C kinase 1)
- DHX30 (DExH-box helicase 30)
- VIM (vimentin)
- SERBP1 (SERPINE1 mRNA binding protein 1)
- UBE2I (ubiquitin conjugating enzyme E2 I)
- IGF2BP3 (insulin like growth factor 2 mRNA binding protein 3)
- IGF2BP1 (insulin like growth factor 2 mRNA binding protein 1)
- CNOT1 (CCR4-NOT transcription complex subunit 1)
- SLC1A5 (solute carrier family 1 member 5)
- PHB2 (prohibitin 2)
- UPF1 (UPF1 RNA helicase and ATPase)
- PCBP2 (poly(rC) binding protein 2)
- ILF2 (interleukin enhancer binding factor 2)
- CNOT10 (CCR4-NOT transcription complex subunit 10)
- PYCR2 (pyrroline-5-carboxylate reductase 2)
- CNOT7 (CCR4-NOT transcription complex subunit 7)
- ALDH7A1 (aldehyde dehydrogenase 7 family member A1)
- CKB (creatine kinase B)
- MOV10 (Mov10 RNA helicase)
- CNOT3 (CCR4-NOT transcription complex subunit 3)
- HNRNPC (heterogeneous nuclear ribonucleoprotein C)
- HNRNPM (heterogeneous nuclear ribonucleoprotein M)
- ELAVL1 (ELAV like RNA binding protein 1)
- TRIM8 (tripartite motif containing 8)
- ZCCHC3 (zinc finger CCHC-type containing 3)
- RBMX (RNA binding motif protein X-linked)
- DDX21 (DExD-box helicase 21)
- UBE2N (ubiquitin conjugating enzyme E2 N)
- RC3H1 (ring finger and CCCH-type domains 1)
- CNOT8 (CCR4-NOT transcription complex subunit 8)
- LARP1 (La ribonucleoprotein 1, translational regulator)
- PABPC1 (poly(A) binding protein cytoplasmic 1)
- CNOT12 (CCR4-NOT transcription complex subunit 12)
- CNOT2 (CCR4-NOT transcription complex subunit 2)
- P4HB (prolyl 4-hydroxylase subunit beta)
- YBX3 (Y-box binding protein 3)
- PDIA6 (protein disulfide isomerase family A member 6)
- CNOT11 (CCR4-NOT transcription complex subunit 11)
- STOML2 (stomatin like 2)
- PKM (pyruvate kinase M1/2)
- TIA1 (TIA1 cytotoxic granule associated RNA binding protein)
- GLA (galactosidase alpha)
- CNOT6L (CCR4-NOT transcription complex subunit 6 like)

Link: http://www.ncbi.nlm.nih.gov/gene/54542
